GO term: tRNA dihydrouridine synthase activity
Species: Aspergillus nidulans FGSC A4
Database: Gene Ontology annotations
Description: Catalysis of the reaction: a 5,6-dihydrouridine in tRNA + NAD(P)+ = a uridine in tRNA + H+ + NAD(P)H.
Identifier: GO:0017150
Parent terms: is a RNA dihydrouridine synthase activity; is a catalytic activity, acting on a tRNA
Child terms with annotated genes: tRNA-dihydrouridine16 synthase activity (1); tRNA-dihydrouridine17 synthase activity (1); tRNA-dihydrouridine20 synthase activity (1); tRNA-dihydrouridine47 synthase activity (1)
Aspect: molecular function
Evidence codes: IBA biological aspect of ancestor; IEA electronic annotation

Genes annotated directly (3):
- ANIA_00956 (tRNA-dihydrouridine synthase family protein): enables, IBA; IEA
- ANIA_02967 (tRNA-dihydrouridine(20) synthase (NAD(+))): enables, IBA; IEA
- dus3 (tRNA dihydrouridine synthase DUS3): enables, IBA; IEA
